FERD3L (Homo sapiens): relations recorded in MSigDB transcription factor motif sets

FERD3L has its expression controlled by FOXA1; FOXD1; HAND1; LEF1; NF1; NKX2-1; NR3C1; POU3F2; RFX1; TCF4; ZEB1.